# G1 to S cell cycle control

Organism: Mus musculus
Source: miEAA, miRPathDB WikiPathways mature

microRNAs (6):
mmu-miR-122-5p, mmu-miR-195a-5p, mmu-miR-376a-3p, mmu-miR-3965, mmu-miR-449a-5p, mmu-miR-503-5p
